# LINC02704

Organism: Homo sapiens
Source: Enrichr library lncHUB lncRNA Co-Expression
Set type: genes whose expression correlates most with the named gene across public RNA-seq samples
Resource: https://amp.pharm.mssm.edu/lnchub/

Genes (100):
- ALDH8A1 (aldehyde dehydrogenase 8 family member A1)
- ARTN (artemin)
- ASMT (acetylserotonin O-methyltransferase)
- ATP13A5 (ATPase 13A5)
- BFSP2 (beaded filament structural protein 2)
- BLK (BLK proto-oncogene, Src family tyrosine kinase)
- BORCS8-MEF2B (BORCS8-MEF2B readthrough)
- CCDC54 (coiled-coil domain containing 54)
- CD22 (CD22 molecule)
- CD27 (CD27 molecule)
- CD72 (CD72 molecule)
- CD79A (CD79a molecule)
- CD83 (CD83 molecule)
- CENPM (centromere protein M)
- CFAP92 (cilia and flagella associated protein 92 (putative))
- CHAF1B (chromatin assembly factor 1 subunit B)
- CLP1 (cleavage factor polyribonucleotide kinase subunit 1)
- CORO1B (coronin 1B)
- CXCR5 (C-X-C motif chemokine receptor 5)
- DDX53 (DEAD-box helicase 53)
- DMRTB1 (DMRT like family B with proline rich C-terminal 1)
- DTNBP1 (dystrobrevin binding protein 1)
- DTX1 (deltex E3 ubiquitin ligase 1)
- EBI3 (Epstein-Barr virus induced 3)
- FAM170B (family with sequence similarity 170 member B)
- FAM186A (family with sequence similarity 186 member A)
- FCRL3 (Fc receptor like 3)
- FEN1 (flap structure-specific endonuclease 1)
- GDPD5 (glycerophosphodiester phosphodiesterase domain containing 5)
- GJB7 (gap junction protein beta 7)
- GPR18 (G protein-coupled receptor 18)
- GSTP1 (glutathione S-transferase pi 1)
- GTSF1 (gametocyte specific factor 1)
- HCST (hematopoietic cell signal transducer)
- HLA-DOB (major histocompatibility complex, class II, DO beta)
- HLA-DRB1 (major histocompatibility complex, class II, DR beta 1)
- HMCES (5-hydroxymethylcytosine binding, ES cell specific)
- HMGN1 (high mobility group nucleosome binding domain 1)
- IL21R (interleukin 21 receptor)
- IL4 (interleukin 4)
- IL40 (interleukin 40)
- IRAG2 (inositol 1,4,5-triphosphate receptor associated 2)
- LAT2 (linker for activation of T cells family member 2)
- LIMD2 (LIM domain containing 2)
- LINC02218 (long independently transcribed non-coding RNA 2218)
- LIPI (lipase I)
- LSM8 (LSM8 homolog, U6 small nuclear RNA associated)
- LTA (lymphotoxin alpha)
- MAGEC1 (MAGE family member C1)
- MDFIC2 (MyoD family inhibitor domain containing 2)
- MEF2B (myocyte enhancer factor 2B)
- MS4A15 (membrane spanning 4-domains A15)
- NOBOX (NOBOX oogenesis homeobox)
- NPAS1 (neuronal PAS domain protein 1)
- NUDT1 (nudix hydrolase 1)
- NUGGC (nuclear GTPase, germinal center associated)
- OR52J3 (olfactory receptor family 52 subfamily J member 3)
- OR7A5 (olfactory receptor family 7 subfamily A member 5)
- OR7C1 (olfactory receptor family 7 subfamily C member 1)
- OR8D4 (olfactory receptor family 8 subfamily D member 4)
- OTULIN (OTU deubiquitinase with linear linkage specificity)
- OVOL3 (ovo like zinc finger 3)
- PKP1 (plakophilin 1)
- POLE4 (DNA polymerase epsilon 4, accessory subunit)
- POU2AF2 (POU class 2 homeobox associating factor 2)
- PRDM9 (PR/SET domain 9)
- PRPSAP2 (phosphoribosyl pyrophosphate synthetase associated protein 2)
- PSMA8 (proteasome 20S subunit alpha 8)
- PTPRCAP (protein tyrosine phosphatase receptor type C associated protein)
- PTTG1 (PTTG1 regulator of sister chromatid separation, securin)
- PTTG2 (pituitary tumor-transforming 2)
- RBMY1F (RNA binding motif protein Y-linked family 1 member F)
- RBMY1J (RNA binding motif protein Y-linked family 1 member J)
- RFC2 (replication factor C subunit 2)
- RGS13 (regulator of G protein signaling 13)
- RGS21 (regulator of G protein signaling 21)
- RNGTT (RNA guanylyltransferase and 5'-phosphatase)
- SERPINA9 (serpin family A member 9)
- SH2B2 (SH2B adaptor protein 2)
- SHISAL2A (shisa like 2A)
- SMYD3 (SET and MYND domain containing 3)
- SNX8 (sorting nexin 8)
- SOHLH1 (spermatogenesis and oogenesis specific basic helix-loop-helix 1)
- SPATC1 (spermatogenesis and centriole associated 1)
- SPMIP7 (sperm microtubule inner protein 7)
- STAG3 (STAG3 cohesin complex component)
- TDRD15 (tudor domain containing 15)
- TEX35 (testis expressed 35)
- TK1 (thymidine kinase 1)
- TLR9 (toll like receptor 9)
- TMED8 (transmembrane p24 trafficking protein family member 8)
- TMEM14A (transmembrane protein 14A)
- TNFRSF18 (TNF receptor superfamily member 18)
- TSBP1 (testis expressed basic protein 1)
- VPREB3 (V-set pre-B cell surrogate light chain 3)
- VRK1 (VRK serine/threonine kinase 1)
- XRCC3 (X-ray repair cross complementing 3)
- YBEY (ybeY metalloendoribonuclease)
- ZC3H11D (zinc finger CCCH-type containing 11D)
- ZNF581 (zinc finger protein 581)
